Organism: Sus scrofa
Source: Gene Ontology annotations
Aspect: biological process
Evidence codes: IBA biological aspect of ancestor; IEA electronic annotation

Genes annotated directly (4):
- F1SP87: involved in, IEA; IBA
- RAB3A (RAB3A, member RAS oncogene family): involved in, IBA; IEA
- RIMS1 (regulating synaptic membrane exocytosis 1): involved in, IEA
- ZP4 (zona pellucida glycoprotein 4): involved in, IEA

GO term: acrosomal vesicle exocytosis
The calcium ion regulated exocytosis which results in fusion of the acrosomal vesicle with the plasma membrane of the sperm as part of the acrosome reaction.
Identifier: GO:0060478
Synonyms: acrosome exocytosis
Parent terms: is a calcium-ion regulated exocytosis; part of acrosome reaction
